TCF15 (transcription factor 15)
Homo sapiens, ChEA3 tissue library, hematopoietic

Content: genes co-expressed with the factor in samples of this tissue

Co-expressed genes (300):
MVD, RP11-14J7.1, RBMX2P4, BMI1P1, RBMY2OP, S100A7P3, RP5-1050K3.3, RPL13, FABP7P2, AVP, CYP4A27P, RP11-793L10.1, RPL17P17, AP000403.3, MRPL12, LY6H, RP11-359P18.2, CCDC85B, LYL1, FAM186B, ASPNAT, ZNF890P, NPW, PACSIN3, EGFL7,
RAC3, SDR42E1P2, GADD45GIP1, EVA1B, DIS3L2P1, PCYT2, PLA2G3, TMEM160, ATAD3A, HRAS, NUDT8, CERS1, ADAT3, CTB-50L17.10, LYPLA2P3, UBE2V1P12, OR52L1, KRTAP4-6, FZD9, LAPTM4B, MATK, BSPH1, RBM42, B3GALT6, CCDC106,
MRPL23, SLC39A3, CTXN1, DHCR24, AC004556.1, FKBP4, NPM3, HMGA1, MZT2B, RPP25, PPAN, CSPG5, KRT37, B3GNT3, TRIM28, INPP5J, DHCR7, WDR18, FADS2, PRPF19, EIF5A, RPL3P4, TYMS, RPS3AP35, SPATA45,
CLUH, RP11-290I21.2, CTU1, TMUB1, FASN, FBL, TSR3, LRFN4, TOMM40, RP11-435I10.3, GAL3ST3, LSS, SAC3D1, CENPVL3, TP53TG3E, TMEM102, ZNF488, LAGE3, SDR42E1P4, AGPAT2, PES1, RP11-339D20.1, TTLL12, KRTAP27-1, C1QBP,
SSBP4, RANGAP1, DYNC2I2, ISOC2, MRPS34, MTND4LP17, FAM174C, RPL37A, LMNB2, BOP1, ACAT2, PSMD3, RP11-191H23.1, TUBB, RRP1, HMGCS1, ENDOG, SLC29A2, CIAO2AP1, STUB1, HSPBP1, FDFT1, CENPB, ZNF768, SCD,
RPLP2, PDCL3P5, SRM, RPL28, EIF3B, OR5BD1P, NME4, ZNF837, NELFB, LSM4, GATAD2A, VAC14, MBD3, SENP3, FADS1, GDF1, UBL4A, HMGCR, TBL3, SREBF2, RRP7A, MCM2, CRYBB3, KCNG2, UBE2M,
WDR5, UBE2S, SNRPB, DNLZ, MTFP1, YWHAG, NUCLEOLIN, PTBP1, LMNB1, COX5A, ZNF428, LRP5, ALYREF, CEP131, RP11-277E18.2, SQLE, B4GALNT4, ZNF358, CDT1, ENO1, PALM3, SCAF1, INSIG1, H2AX, HSPA8,
GAPDH, PCSK9, FBXL19, RCC2, SLCO4A1, SLC19A1, KHSRP, MVK, TMEM97, SSRP1, EIF4G1, MTHFD1L, EBF4, TOR4A, MLC1, SPINDOC, SLX9, VARS1, MED16, USP5, CYP2C44, MAZ, ICMT, SNRPA, IDH2,
TUBA1B, MRPS26, TELO2, STIP1, PKN1, CDK4, KPNB1, TRIR, EIF4EBP1, SLC25A1, NANOGP7, HNRNPAB, LRRC59, CCR9, PUSL1, RABL6, RHOV, SLC25A10, ISYNA1, PTGES2, ECI1, HNRNPM, TMEM250, NUDC, PPM1G,
NRARP, AC115283.1, PKM, PHGDH, CALR, FDPS, CTU2, PPP1R14B, ARHGDIA, CHERP, PKMYT1, GATA2, LY6L, SACK1D, TRMT61A, UFSP1, FUT7, ATP5F1D, TMEM109, MRM1, RGS9BP, PRELID1, PGP, ZBTB12, NXPH2,
LONP1, DNASE1L2, CHLSN, CBFA2T3, NANOGP9, NDUFAF8, AURKAIP1, KISS1R, ELAVL1, NALF2, CDC34, RALY, SLC7A1, RANBP1, CDCA5, TRAF7, RP11-357K9.2, DDX54, NACC1, CHTF8, SEC61A1, MTA2, ESYT1, SF3A2, DAZAP1,
RPL7P49, ASF1B, NME2, YBX1, ZNF598, SLC1A5, NOC2L, MCM6, PFN1, KLHDC3, FSCN1, MYC, TPRN, SDF4, MTND6P32, PSME3, RP11-696N14.3, TEAD4, ANKRD63, CHST13, IPO7, GNL2P1, FDXR, TNFRSF18, COMTD1
